Organism: Danio rerio
Source: Alliance of Genome Resources disease annotations
Evidence codes: IEA electronic annotation

Associated genes (1):
- klhl7 (kelch like family member 7): implicated via orthology, IEA based on KLHL7 (Hsa)

Disease: cold-induced sweating syndrome 3
A cold-induced sweating syndrome that has material basis in homozygous mutation in the KLHL7 gene on chromosome 7p15.
Identifier: DOID:0080331
Synonyms: CISS3; Crisponi/cold-induced sweating syndrome 3; PERCHING; PERCHING syndrome
Parent terms: is a cold-induced sweating syndrome
